Mesenchymal cell, Brain
Homo sapiens, CellMarker 2.0

Cell Ontology: CL:0008019
Papers: Single-cell atlas of early human brain development highlights heterogeneity of human neuroepithelial cells and early radial glia. Nature neuroscience 2021 (PMID 33723434) | Single-nucleus transcriptome analysis of human brain immune response in patients with severe COVID-19. Genome medicine 2021 (PMID 34281603)
Tissue: Brain
Condition: normal

Marker genes (2):
- LUM (lumican): experiment (PMID 33723434)
- COL1A1 (collagen type I alpha 1 chain): experiment (PMID 34281603)
